Disease: hereditary systemic amyloidosis 1
Species: Xenopus tropicalis
Database: Alliance of Genome Resources disease annotations
Description: An amyloidosis that is characterized by a loss of sensation in the extremities, cardiomyopathy, nephropathy, vitreous opacities, and CNS amyloidosis resulting from abnormal deposits of amyloid protein in the body's organs and tissues and has material basis in autosomal dominant inheritance of mutations in the TTR gene.
Identifier: DOID:0050638
Synonyms: amyloidogenic transthyretin amyloidosis; ATTR amyloidosis; ATTRm amyloidosis; Corino de Andrade's disease; familial transthyretin amyloidosis; familial transthyretin cardiac amyloidosis
Parent terms: is a autosomal dominant disease; is a heart disease; is a Familial Amyloid Polyneuropathies
Evidence codes: IEA electronic annotation

Associated genes (1):
- ttr (transthyretin): implicated via orthology, IEA based on TTR (Hsa), Ttr (Mmu)
